GOMF_CALCIUM_ACTIVATED_CATION_CHANNEL_ACTIVITY
Mus musculus, MSigDB 2026.2.Mm, GO molecular function

calcium-activated cation channel activity

Exact source: GO:0005227

Members (26):
Trpc3, Catsper2, Tmem38a, Kcnn2, Calhm1, Kcnn3, Tmem63c, Kcnmb3, Tmem63a, Kcnmb1, Kcnma1, Ano1, Kcnn1, Kcnmb4, Ano10, Tmem63b, Ano6, Trpm4, Kcnmb2, Catsper1, Catsper4, Pkd2l1, Kcnk18, Trpm5, Kcnn4,
Pkd1l3
